# CDC42BPB

Organism: Homo sapiens
Source: miEAA, miRTarBase mature

microRNAs (2):
hsa-miR-155-5p, hsa-miR-1-3p
